Transcription factor: ZNF432 (zinc finger protein 432)
Species: Homo sapiens
Database: ChEA3, Enrichr query co-occurrence library
Content: the 300 genes that most often appear with the factor in gene lists submitted for enrichment analysis

Co-occurring genes (299):
EGR1, NCOA3, SERPINB8, HOOK2, ZNF615, BHLHE40, NDRG1, COLEC11, ZNF841, ZNF350, PDPK1, TNFAIP3, ZNF91, VEGFA, JUN, ZNF614, DDIT4, ATF3, DUSP5, DDR2, KLHL24, CREBRF, PXDN, ZNF83, LRIG1,
TP53INP1, CCNG2, HHAT, SLC2A3, LCOR, SLC7A11, KLF4, PMAIP1, AKAP12, STC2, ZNF649, MT1X, ARRDC3, IL6ST, UPP1, GDF15, TXNIP, PRNP, TRAF3, SOX9, FOS, NRIP1, FEM1C, IRS2, PTGS2,
GEM, BIRC3, ZNF616, CCN2, CXCL8, BTG2, PLK2, INSIG1, HMOX1, PHLDA1, MAFF, ZNF260, DPYSL2, CITED2, DDIT3, SMIM29, LIF, CEBPB, RHOB, DNAJB4, ARID5B, ZBTB20, EFNA2, ZEB1, HOOK1,
EFNB2, SLC7A5, SLC38A1, ZNF528, NFKBIA, KLF6, ANGPTL4, CDKN1A, PPP1R15A, FN1, RGS2, PGF, IFI44L, JUNB, DUSP10, THBS1, PCDHB16, ICAM1, FZD9, MT2A, GNPDA1, DUSP12, ZNF12, SESN2, MXD1,
ADM, SGK1, ID2, TCF7L2, ARL4C, CHD9, AURKB, ZNF426, MCL1, NRP1, SLFN5, ATOSA, NR4A2, SAMD9, HMGCS1, ZNF600, ZEB2, ABCA1, MLF2, POLR1G, CPA4, CREB5, ADAMTS1, MX1, FOSL2,
ERRFI1, SMAD7, SERPINE1, GADD45A, IRF7, ZNF14, KLF7, ZNF292, ZNF577, ITM2C, CD44, SYTL2, TENT5A, ZNF845, ISG20, CXCR4, TRIB3, NR4A3, TUT7, BNIP3L, NEURL1, PMEPA1, FOSB, PRSS23, KLF5,
ZNF117, NIBAN1, WSB1, SOX4, IER3, ANXA1, ARHGAP42, CTDSP2, STAT1, DUSP4, RORA, CSRNP1, OSER1, ERBIN, ITGA2, ZNF606, ZNF468, ZNF253, JAG1, IFI44, UGCG, MSMO1, TOX4, MXI1, ZNF585B,
ZNF675, VSIG2, CXCL10, FAT1, NEDD9, PCDH9, SRCAP, ZNF700, NR3C1, SLC25A21, CHAC1, CADPS2, HERPUD1, AHR, BCL6, ADD3, FNDC3B, CRIM1, SMCHD1, C3, CEMIP2, ZNF420, ZNF160, ZNF266, PFKFB3,
INSL3, CELSR1, MALAT1, IFIT1, MAP1B, SECISBP2L, NEK7, RND3, PIGU, ZFP36, HIF1A, STC1, HBEGF, FYN, ZBTB38, ENC1, TRPS1, TUBA1A, CDK6, SAMD9L, NT5E, FNDC3A, JAK2, ZNF585A, ZNF268,
ZNF136, GPNMB, CCN1, TMF1, EIF2AK3, SLC38A2, CEBPD, HSPA1A, PLIN2, YPEL2, EGR3, ZNF84, ZNF329, SKIL, KDM3A, KRCC1, HDAC9, AMIGO2, GATD3, ZNF654, ZNF613, FANCA, VLDLR, KDM6B, YOD1,
NBEA, ID3, LIMCH1, DLEC1, ATP7A, DYNLT3, XAF1, ZNF140, ZNF567, CAV1, PKN1, ATP2B1, SMURF2, XBP1P1, PIK3R1, GPCPD1, TET2, IFITM1, ETS1, TAGLN, SMAD3, DUSP6, KCTD11, DAAM1, NAMPT,
ARID4B, TGIF1, ZNF267, ZNF765, NR4A1, MDK, PLOD2, TSC22D3, MBNL2, LTBP1, ZNF571, IL32, TSPYL2, CFLAR, PRKCSH, PNRC1, SESN3, NFIL3, ZNF480, MMP1, ZMYM2, IGFBP5, PAG1, CNTN1
